Disease: neuropathy
Species: Caenorhabditis elegans
Database: Alliance of Genome Resources disease annotations
Description: A nervous system disease that is located in nerves or nerve cells.
Identifier: DOID:870
Synonyms: peripheral neuropathy
Parent terms: is a peripheral nervous system disease
Child terms with annotated genes: hereditary sensory and autonomic neuropathy (13); early-childhood-onset neurodegeneration with retinitis pigmentosa, sensorineural hearing loss, and demyelinating peripheral neuropathy (1); agenesis of the corpus callosum with peripheral neuropathy (1); familial episodic pain syndrome (1); mononeuropathy (104); neuritis (111); motor peripheral neuropathy (170); sensory peripheral neuropathy (3); inflammatory and toxic neuropathy (6); neuromuscular disease (772); cranial nerve disease (247); axonal neuropathy (5); Familial Visceral Neuropathy (1); diabetic neuropathy (36)
Further genes annotated only to more specific terms: 1023
Evidence codes: IEA electronic annotation

Associated genes (14):
- ben-1 (Tubulin beta chain): implicated via orthology, IEA based on TUBB3 (Hsa)
- C32B5.7 (Peptidase C1A papain C-terminal domain-containing protein): implicated via orthology, IEA based on CTSS (Hsa)
- cbp-1 (Protein cbp-1): implicated via orthology, IEA based on Ep300 (Rno)
- cdk-5 (Cyclin-dependent-like kinase 5): implicated via orthology, IEA based on Cdk5 (Rno)
- hmp-2 (Armadillo/beta-catenin-like repeat protein;Beta-catenin-like protein hmp-2): implicated via orthology, IEA based on arm (Dme)
- nmr-1 (LITAF domain-containing protein): marker via orthology, IEA based on Grin1 (Rno)
- nmr-2 (Ionotropic glutamate receptor C-terminal domain-containing protein;PBPe domain-containing protein): marker via orthology, IEA based on Grin2a (Rno), Grin2b (Rno)
- ocr-4 (Ion transport domain-containing protein): implicated via orthology, IEA based on TRPV4 (Hsa)
- osm-9 (Ion transport domain-containing protein): implicated via orthology, IEA based on TRPV4 (Hsa)
- slc-25A46 (Solute carrier family 25 member 46): implicated via orthology, IEA based on Slc25A46b (Dme)
- tbb-1 (Tubulin beta chain): implicated via orthology, IEA based on TUBB3 (Hsa)
- tbb-2 (Tubulin beta-2 chain): implicated via orthology, IEA based on TUBB3 (Hsa)
- Y82E9BR.18 (Nuclear export mediator factor NEMF): implicated via orthology, IEA based on Nemf (Mmu)
- yars-1 (Tyrosine--tRNA ligase): implicated via orthology, IEA based on TYS1 (Sce)
